Gene set: apical plasma membrane
Species: Homo sapiens
Database: Harmonizome dataset LOCATE Curated Protein Localization Annotations
Description: The region of the plasma membrane located at the apical end of the cell. (Gene Ontology, GO_0016324)
Link: http://locate.imb.uq.edu.au/searchpages/HumanGO:0016324.shtml
Set type: cellular component
Association: protein-cellular component associations from low-throughput or high-throughput protein localization assays
Measurement: association by data aggregation

Genes (15):
- GUCY2C (guanylate cyclase 2C)
- ICAM2 (intercellular adhesion molecule 2)
- KCND2 (potassium voltage-gated channel subfamily D member 2)
- KCNJ10 (potassium inwardly rectifying channel subfamily J member 10)
- NGFR (nerve growth factor receptor)
- PKD1 (polycystin 1, transient receptor potential channel interacting)
- SCNN1A (sodium channel epithelial 1 subunit alpha)
- SLC15A1 (solute carrier family 15 member 1)
- SLC16A1 (solute carrier family 16 member 1)
- SLC30A5 (solute carrier family 30 member 5)
- SLC34A2 (solute carrier family 34 member 2)
- SLC5A1 (solute carrier family 5 member 1)
- STXBP2 (syntaxin binding protein 2)
- TSC2 (TSC complex subunit 2)
- UPK3A (uroplakin 3A)
